Structure: transmedullary neuron Tm2
Species: Drosophila melanogaster
Database: Alliance of Genome Resources curated wild-type expression
Description: Transmedullary narrow field neuron that has its main dendritic arborization in medulla layer M2 (Ting et al., 2014), where it receives input from lamina monopolar neuron L2 (Takemura et al., 2011), and additional postsynaptic terminals in M4-M5, where it receives input from lamina monopolar neuron L4 (Takemura et al., 2011). It has presynaptic terminals in layers M3, M4 and M9 (Fischbach and Dittrich, 1989; Takemura et al., 2011). Its axon follows the posterior edge of its cognate medulla column (Ting et al., 2014), then crosses the second optic chiasma to terminate in lobula layers 1 and 2 (Fischbach and Dittrich, 1989). In layer 1 it outputs to T5 neurons (Shinomiya et al., 2014). It is a cholinergic neuron (Varija Raghu et al., 2011; Gao et al., 2008; Takemura et al., 2011). There is usually one of these cells per optic column (Nern et al., 2025).
Identifier: FBbt:00003790
Synonyms: Tm2
Parent terms: is a narrow field transmedullary neuron; is a Notch ON hemilineage secondary neuron; is a adult cholinergic neuron

Genes expressed here (12):
- nAChRalpha1 (nicotinic Acetylcholine Receptor alpha1): (adult stage, RT-PCR) PMID:22137471
- ChAT (Choline acetyltransferase): (adult stage, in situ reporter) PMID:18957224; (adult stage, RT-PCR) PMID:22137471; 1 more
- Rdl (Resistant to dieldrin): (adult stage, transcript expression) PMID:31535971
- GluClalpha (Glutamate-gated chloride channel subunit alpha): (adult stage, transcript expression) PMID:31535971
- nAChRalpha2 (nicotinic Acetylcholine Receptor alpha2): (adult stage, RT-PCR) PMID:22137471
- nAChRbeta1 (nicotinic Acetylcholine Receptor beta1): (adult stage, RT-PCR) PMID:22137471
- ap (apterous): (adult stage, in situ reporter) PMID:18403201
- nAChRalpha7 (nicotinic Acetylcholine Receptor alpha7): (adult stage, RT-PCR) PMID:22137471
- nAChRbeta2 (nicotinic Acetylcholine Receptor beta2): (adult stage, RT-PCR) PMID:22137471
- ort (ora transientless): (adult stage, in situ reporter) PMID:18957224
- oc (ocelliless): (P-stage, in situ reporter) PMID:28366281; (adult stage, in situ reporter) PMID:22137471; 2 more
- DIP-eta (Dpr-interacting protein eta): (adult stage, in situ reporter) PMID:30467080
